Trachea-t cell
Homo sapiens, Harmonizome dataset Tabula Sapiens Gene-Cell Associations

t cell from trachea associated with CL_0000084 (Tabula Sapiens)

Set type: cell type
Association: gene-cell type associations by differential expression of gene across cell types
Measurement: gene expression by RNA-seq

Genes (100):
CCL21 PLA2G2D CSF2 NCR2 GZMB IL13 KLRC2 ZNF683 GNLY TNFSF11 IL2RB CD7 NKG7 DNASE1L3 XCL1 NT5DC4 HLA-DRB5 KLRF1 TNFRSF9 CCL5 MMP9 KLRC1 IL23A IL4I1 GZMA
FASLG IL2RG RUNX3 XCL2 GZMH HLA-DRB1 CDCA8 MATK FCRL6 IL22RA2 TIFAB CETP RHOF APOBEC3G KLRD1 CPNE7 TMIGD2 CTSW IL21R RDM1 NCR3 TRAF1 SH2D1B HMMR SLA2
NCR1 FUCA1 TNFRSF18 ASPM JAK3 GFI1 GTSE1 ENPP2 MKI67 GP1BA UBD LAG3 E2F1 CLEC2D TPX2 HLA-DQA2 TAS2R39 PTPN7 KIF11 SH2D2A CCR7 IFITM1 ICOS UHRF1 COLQ
TOP2A TKTL1 LTB TMEM120B FLT3LG HLA-DQA1 EME1 EVL CD3D IL26 SPOCK2 PIM2 BIRC5 DUSP2 TCF7 GBP5 TYMS AKAP5 ADAMDEC1 JAKMIP1 PTPN22 ITGAL CLSPN IL23R IL32
